# Sjogren-Larsson syndrome

Organism: Saccharomyces cerevisiae S288C
Source: Alliance of Genome Resources disease annotations
Evidence codes: IEA electronic annotation; ISS sequence or structural similarity

A syndrome that is characterized by ichthyosis, mental retardation, spastic paraparesis, macular dystrophy, and leukoencephalopathy, and has material basis in autosomal recessive inheritance of homozygous or compound heterozygous mutation in the aldehyde dehydrogenase 3 family member A2 (ALDH3A2) gene, which encodes fatty aldehyde dehydrogenase, on chromosome 17p11.

Associated genes (3):
- FAA1 (long-chain fatty acid-CoA ligase FAA1): implicated, ISS based on ACSL1 (Hsa) PMID:22633490; ISS based on ACSBG1 (Hsa), ACSL3 (Hsa), ACSL4 (Hsa), ACSL5 (Hsa), ACSL6 ( PMID:24269233
- FAA4 (long-chain fatty acid-CoA ligase FAA4): implicated, ISS based on ACSBG1 (Hsa), ACSL3 (Hsa), ACSL4 (Hsa), ACSL5 (Hsa), ACSL6 ( PMID:24269233; ISS based on ACSL1 (Hsa) PMID:22633490
- HFD1 (hexadecenal dehydrogenase): implicated, ISS based on ALDH3A2 (Hsa) PMID:22633490 | implicated via orthology, IEA based on ALDH3A2 (Hsa), alh-4 (Cel)

Identifier: DOID:14501
Synonyms: ALDH3A2-RELATED CONDITION; ALDH3A2-RELATED DISORDERS; congenital icthyosis, mental retardation, spasticity syndrome; FALDH deficiency; fatty acid alcohol oxidoreductase deficiency; Fatty Alcohol:NAD+ Oxidoreductase Deficiency
Parent terms: is a autosomal recessive disease; is a ichthyosis; is a syndrome; is a Genetic Skin Diseases; is a lipid storage disease
